regulation of endothelial cell migration
Mus musculus, miEAA, miRPathDB GO Biological process mature

microRNAs (2):
- mmu-miR-142a-5p
- mmu-miR-186-5p
